Organism: Caenorhabditis elegans
Source: Gene Ontology annotations
Aspect: molecular function
Evidence codes: IBA biological aspect of ancestor

Genes annotated directly (2):
- mac-1 (Protein mac-1): enables, IBA
- znf-622 (C2H2-type domain-containing protein): enables, IBA

GO term: preribosome binding
Binding to a preribosome.
Identifier: GO:1990275
Parent terms: is a ribonucleoprotein complex binding
